RAG1 (recombination activating 1)
Homo sapiens, TransmiR v3, ChIP-seq

Level 1: binding at a predicted promoter (289):
hsa-let-7a-3, hsa-let-7b, hsa-let-7c, hsa-mir-101-1, hsa-mir-10392, hsa-mir-10393, hsa-mir-10394, hsa-mir-10395, hsa-mir-10397, hsa-mir-10398, hsa-mir-103a-1, hsa-mir-103a-2, hsa-mir-10401, hsa-mir-107, hsa-mir-11401, hsa-mir-1179, hsa-mir-1180, hsa-mir-1183, hsa-mir-1184-1, hsa-mir-12114, hsa-mir-12119, hsa-mir-12122, hsa-mir-12124, hsa-mir-12127, hsa-mir-12130,
hsa-mir-12136, hsa-mir-1225, hsa-mir-1236, hsa-mir-1244-1, hsa-mir-125b-2, hsa-mir-1278, hsa-mir-128-1, hsa-mir-1281, hsa-mir-1284, hsa-mir-1285-2, hsa-mir-1286, hsa-mir-129-2, hsa-mir-1292, hsa-mir-1301, hsa-mir-1302-10, hsa-mir-1302-3, hsa-mir-1303, hsa-mir-1304, hsa-mir-130a, hsa-mir-1343, hsa-mir-141, hsa-mir-146b, hsa-mir-148b, hsa-mir-151a, hsa-mir-1538,
hsa-mir-1913, hsa-mir-1915, hsa-mir-197, hsa-mir-1976, hsa-mir-199b, hsa-mir-200c, hsa-mir-21, hsa-mir-2114, hsa-mir-219a-1, hsa-mir-22, hsa-mir-223, hsa-mir-2276, hsa-mir-2355, hsa-mir-23a, hsa-mir-24-2, hsa-mir-2467, hsa-mir-26a-2, hsa-mir-26b, hsa-mir-27a, hsa-mir-2909, hsa-mir-301a, hsa-mir-3064, hsa-mir-30b, hsa-mir-30d, hsa-mir-3124,
hsa-mir-3135a, hsa-mir-3138, hsa-mir-3140, hsa-mir-3145, hsa-mir-3150a, hsa-mir-3153, hsa-mir-3154, hsa-mir-3159, hsa-mir-3175, hsa-mir-3180-1, hsa-mir-3180-2, hsa-mir-3180-3, hsa-mir-3180-5, hsa-mir-3185, hsa-mir-3186, hsa-mir-3188, hsa-mir-3198-1, hsa-mir-3199-1, hsa-mir-3199-2, hsa-mir-32, hsa-mir-3202-1, hsa-mir-320a, hsa-mir-33a, hsa-mir-33b, hsa-mir-3609,
hsa-mir-3610, hsa-mir-3611, hsa-mir-3614, hsa-mir-3619, hsa-mir-3648-1, hsa-mir-3649, hsa-mir-3652, hsa-mir-3658, hsa-mir-3661, hsa-mir-3667, hsa-mir-3671, hsa-mir-3678, hsa-mir-3686, hsa-mir-378e, hsa-mir-3913-1, hsa-mir-3913-2, hsa-mir-3917, hsa-mir-3927, hsa-mir-3928, hsa-mir-3944, hsa-mir-4312, hsa-mir-4326, hsa-mir-4425, hsa-mir-4438, hsa-mir-4439,
hsa-mir-4440, hsa-mir-4441, hsa-mir-4442, hsa-mir-4444-1, hsa-mir-4449, hsa-mir-4469, hsa-mir-4479, hsa-mir-4482, hsa-mir-4485, hsa-mir-4489, hsa-mir-4507, hsa-mir-4508, hsa-mir-4511, hsa-mir-4512, hsa-mir-4513, hsa-mir-4514, hsa-mir-4516, hsa-mir-4520-2, hsa-mir-4521, hsa-mir-4522, hsa-mir-4530, hsa-mir-4537, hsa-mir-4538, hsa-mir-4539, hsa-mir-454,
hsa-mir-4638, hsa-mir-4641, hsa-mir-4648, hsa-mir-4655, hsa-mir-4665, hsa-mir-4673, hsa-mir-4674, hsa-mir-4681, hsa-mir-4687, hsa-mir-4688, hsa-mir-4690, hsa-mir-4709, hsa-mir-4710, hsa-mir-4712, hsa-mir-4714, hsa-mir-4716, hsa-mir-4734, hsa-mir-4745, hsa-mir-4746, hsa-mir-4750, hsa-mir-4753, hsa-mir-4754, hsa-mir-4755, hsa-mir-4757, hsa-mir-4761,
hsa-mir-4763, hsa-mir-4767, hsa-mir-4772, hsa-mir-4781, hsa-mir-4796, hsa-mir-4800, hsa-mir-489, hsa-mir-5047, hsa-mir-505, hsa-mir-5087, hsa-mir-5093, hsa-mir-5194, hsa-mir-548aa-2, hsa-mir-548ac, hsa-mir-548c, hsa-mir-548e, hsa-mir-548f-3, hsa-mir-548h-2, hsa-mir-548n, hsa-mir-550a-1, hsa-mir-558, hsa-mir-5584, hsa-mir-568, hsa-mir-5690, hsa-mir-5693,
hsa-mir-5706, hsa-mir-5787, hsa-mir-580, hsa-mir-586, hsa-mir-593, hsa-mir-607, hsa-mir-6073, hsa-mir-6090, hsa-mir-612, hsa-mir-6133, hsa-mir-616, hsa-mir-619, hsa-mir-621, hsa-mir-624, hsa-mir-625, hsa-mir-632, hsa-mir-636, hsa-mir-639, hsa-mir-640, hsa-mir-641, hsa-mir-6504, hsa-mir-6505, hsa-mir-6511a-1, hsa-mir-6511a-2, hsa-mir-6511b-1,
hsa-mir-6515, hsa-mir-6516, hsa-mir-6529, hsa-mir-653, hsa-mir-658, hsa-mir-661, hsa-mir-670, hsa-mir-671, hsa-mir-6721, hsa-mir-6724-1, hsa-mir-6724-3, hsa-mir-6737, hsa-mir-6748, hsa-mir-6753, hsa-mir-6754, hsa-mir-6760, hsa-mir-6764, hsa-mir-6770-1, hsa-mir-6770-2, hsa-mir-6770-3, hsa-mir-6773, hsa-mir-6777, hsa-mir-6783, hsa-mir-6790, hsa-mir-6799,
hsa-mir-6801, hsa-mir-6802, hsa-mir-6803, hsa-mir-6804, hsa-mir-6810, hsa-mir-6816, hsa-mir-6823, hsa-mir-6825, hsa-mir-6831, hsa-mir-6832, hsa-mir-6833, hsa-mir-6835, hsa-mir-6838, hsa-mir-6842, hsa-mir-6851, hsa-mir-6873, hsa-mir-6883, hsa-mir-6885, hsa-mir-6889, hsa-mir-7-2, hsa-mir-7107, hsa-mir-7109, hsa-mir-7112, hsa-mir-760, hsa-mir-7705,
hsa-mir-7845, hsa-mir-7854, hsa-mir-7976, hsa-mir-8072, hsa-mir-8085, hsa-mir-9-2, hsa-mir-92b, hsa-mir-941-1, hsa-mir-941-2, hsa-mir-941-3, hsa-mir-941-4, hsa-mir-941-5, hsa-mir-942, hsa-mir-99a

Level 2: binding at a promoter supported by high-throughput data (233):
hsa-mir-5009, hsa-mir-6506, hsa-mir-3134, hsa-mir-4258, hsa-mir-6726, hsa-mir-1296, hsa-mir-4467, hsa-mir-3192, hsa-mir-6891, hsa-mir-3605, hsa-mir-6798, hsa-mir-3198-2, hsa-mir-4999, hsa-mir-626, hsa-mir-320b-2, hsa-mir-7-1, hsa-mir-6844, hsa-mir-6854, hsa-mir-361, hsa-mir-4706, hsa-mir-6739, hsa-mir-6826, hsa-mir-5193, hsa-mir-3174, hsa-mir-1914,
hsa-mir-4453, hsa-mir-6759, hsa-mir-6895, hsa-mir-146a, hsa-mir-6864, hsa-mir-940, hsa-mir-6776, hsa-mir-588, hsa-mir-548u, hsa-mir-6856, hsa-mir-25, hsa-mir-4677, hsa-mir-6752, hsa-mir-6785, hsa-mir-6868, hsa-mir-659, hsa-mir-6501, hsa-mir-30c-1, hsa-mir-6890, hsa-mir-1248, hsa-mir-6882, hsa-mir-589, hsa-mir-4434, hsa-mir-6767, hsa-mir-6848,
hsa-mir-342, hsa-mir-544b, hsa-mir-5090, hsa-mir-6877, hsa-mir-181b-2, hsa-mir-5088, hsa-mir-6743, hsa-mir-4695, hsa-mir-4315-2, hsa-mir-7106, hsa-mir-623, hsa-mir-4515, hsa-mir-4804, hsa-mir-1288, hsa-mir-630, hsa-mir-4748, hsa-mir-1306, hsa-mir-3656, hsa-mir-6808, hsa-mir-4459, hsa-mir-647, hsa-mir-7703, hsa-mir-6751, hsa-mir-7706, hsa-mir-15b,
hsa-mir-5001, hsa-mir-378a, hsa-mir-6886, hsa-mir-7856, hsa-mir-6859-3, hsa-mir-548d-1, hsa-mir-301b, hsa-mir-3122, hsa-mir-3654, hsa-mir-3618, hsa-mir-3173, hsa-mir-5582, hsa-mir-3130-2, hsa-mir-6789, hsa-mir-6791, hsa-mir-6894, hsa-mir-130b, hsa-mir-6857, hsa-mir-4315-1, hsa-mir-28, hsa-mir-1255b-2, hsa-mir-4751, hsa-mir-181a-2, hsa-mir-769, hsa-mir-29b-1,
hsa-mir-7113, hsa-mir-4657, hsa-mir-6758, hsa-mir-499a, hsa-mir-6879, hsa-mir-423, hsa-mir-4504, hsa-mir-4720, hsa-mir-378j, hsa-mir-3136, hsa-mir-101-2, hsa-mir-4295, hsa-mir-6866, hsa-mir-1307, hsa-mir-548aw, hsa-mir-6817, hsa-mir-555, hsa-mir-5004, hsa-mir-4779, hsa-mir-4707, hsa-mir-8075, hsa-mir-943, hsa-mir-3691, hsa-mir-6800, hsa-mir-4263,
hsa-mir-1289-1, hsa-mir-6875, hsa-mir-1290, hsa-mir-4424, hsa-mir-638, hsa-mir-3177, hsa-mir-6722, hsa-mir-3912, hsa-mir-548l, hsa-mir-5697, hsa-mir-5581, hsa-mir-597, hsa-mir-4726, hsa-mir-3121, hsa-mir-6793, hsa-mir-4782, hsa-mir-3165, hsa-mir-3157, hsa-mir-4691, hsa-let-7f-1, hsa-mir-553, hsa-mir-7974, hsa-mir-648, hsa-mir-5000, hsa-mir-761,
hsa-mir-4480, hsa-mir-106b, hsa-mir-4529, hsa-mir-1273c, hsa-mir-643, hsa-mir-581, hsa-mir-6728, hsa-let-7a-1, hsa-mir-6840, hsa-mir-6512, hsa-mir-3651, hsa-mir-3184, hsa-mir-3137, hsa-mir-1227, hsa-mir-4741, hsa-mir-4498, hsa-mir-6884, hsa-mir-3160-1, hsa-mir-5585, hsa-mir-3196, hsa-mir-6797, hsa-mir-7108, hsa-mir-1178, hsa-mir-6780b, hsa-mir-6893,
hsa-mir-8077, hsa-mir-3677, hsa-mir-5091, hsa-mir-3128, hsa-mir-93, hsa-mir-4797, hsa-mir-664a, hsa-mir-3940, hsa-mir-611, hsa-mir-30e, hsa-mir-4523, hsa-mir-3684, hsa-mir-7111, hsa-mir-1291, hsa-mir-3607, hsa-mir-6508, hsa-mir-4738, hsa-mir-6839, hsa-mir-3942, hsa-mir-5094, hsa-mir-762, hsa-mir-877, hsa-mir-3657, hsa-mir-5089, hsa-mir-6781,
hsa-mir-186, hsa-mir-484, hsa-mir-1238, hsa-mir-571, hsa-mir-4517, hsa-mir-6755, hsa-mir-4721, hsa-mir-4646, hsa-mir-4784, hsa-mir-6878, hsa-mir-29a, hsa-mir-5003, hsa-mir-4727, hsa-mir-16-2, hsa-mir-6769a, hsa-mir-6834, hsa-let-7d, hsa-mir-4670, hsa-let-7i, hsa-mir-6768, hsa-mir-6865, hsa-mir-4642, hsa-mir-562, hsa-mir-933, hsa-mir-4663,
hsa-mir-4771-2, hsa-mir-4749, hsa-mir-6741, hsa-mir-3142, hsa-mir-6805, hsa-mir-548al, hsa-mir-4292, hsa-mir-6734
